Organism: Homo sapiens
Source: Harmonizome dataset TargetScan Predicted Nonconserved microRNA Targets
Set type: microRNA
Association: target gene-microRNA associations predicted using nonconserved miRNA seed sequences
Measurement: association by computational motif search

Genes (488):
PIGL, SLCO5A1, SMARCC2, RBM43, STMN2, PIK3CG, SEC22C, NPHS1, ZNF365, GALNT12, SNED1, CLSPN, PIGS, MYO9A, SFT2D1, PELI1, IGF2BP1, ACTMAP, LINC03042, NPIPB5, NPIPB3, ERICH3, ADAMDEC1, TEKT4P2, GABRA3,
SOX11, EOGT, AKT3, UPK2, GYPA, UBXN7, BCL2A1, GPLD1, CD40LG, GALNT3, ABHD11, GLB1L, GALC, BICD1, ATP6V0A2, KCTD7, STAG3L1, CCDC150, CABP5, TIMD4, ERCC1, LRP11, RGR, CLIC1, MECOM,
GPM6B, CCDC186, MYCL, TBL2, COLEC12, SIRPB1, CDA, GPIHBP1, RDH12, CEP55, C9orf85, TRAPPC14, FMNL3, ZNF696, MAP3K20, UCP3, LY6S-AS1, LHFPL7, SEMA4D, SLA, JHY, TMEM216, ZNF614, CXCR2, SCEL,
ADAM17, LUC7L, YKT6, COX16, METTL9, SCN3B, NCDN, TRAPPC4, SELENOV, AP1AR, SHPRH, KIAA1191, SYNJ2BP-COX16, SRSF7, ASAH1, NUDT10, RDH8, DCAF4L1, NUMBL, TNFSF10, EFHC1, TTC39B, SLC15A1, ABCF2, CLSTN3,
ZNF169, KIF11, KLHL20, PAPPA, LINC02694, IRF5, SLC25A19, WNT2B, WNT11, RPS6KC1, TOR3A, SLC10A3, KCNJ16, CDH6, RNF32, CTDNEP1, VNN1, CCAR1, GCNT4, VPS53, TMTC2, SLC25A6, CCDC43, KLHDC1, SLC52A1,
TADA2B, CRHR1, HTR1F, SERPINB6, PPP1R9B, PCDHAC1, MRPS11, ARHGAP6, F8, TMX3, NASP, NPC1L1, ERLIN2, OSBP2, SHCBP1, LTBP2, TRIM29, NUAK2, TUBA1C, ATG9B, MID1, DRC8, TPST2, RWDD4, GUCY1A1,
PROK2, CUBN, POLR1E, SOX17, ZNF548, ARB2A, NDE1, CACYBP, RBP5, GRPR, DCTN5, IFITM5, FLNB, LINC01205, SYNDIG1, CES2, KREMEN1, VPS4A, NTRK2, SPSB3, FAHD1, GPRC5C, TNFRSF19, SUCLA2, TNFRSF1B,
SLC1A2, USP8, ICMT, ZNF483, LILRB1, ARHGAP22, OCRL, MCOLN2, RIMBP2, UBE2L3, NME3, ADSS2, ARFGEF3, CHRD, SLITRK3, EGFLAM, NME9, TTLL6, TNRC6A, CDKL2, CXCR5, COX10, ABCC6, SCN9A, ZNF589,
ITGA11, MORC3, CD58, APOBEC2, ARHGAP31, NCBP2, ATP1B2, GPD1L, CSMD1, STK39, FOXJ3, HEPHL1, PRTFDC1, HR, RFXAP, ARL13A, ZNF74, HOXB9, EVC2, VPS39, FOXK2, GTF3C2, HECW2, IGFBP5, PHF6,
CD83, HPSE2, SWSAP1, ZC3H13, STXBP4, PDCD2, TMCO4, SPIRE1, TBC1D14, PLCB3, DTNA, HPCAL4, TMEM33, GIMAP6, SEL1L, RAB3GAP1, ENAM, JADE2, ANKIB1, SLC29A3, VAMP4, SLC7A5, HHIP, KRT36, BATF2,
CD96, SMARCD2, DSG2, KCNJ2, IFT140, SCNM1, CPEB1, CD6, EBLN2, ENKUR, SORT1, LY6D, PAX7, MAPK9, TNFAIP8L2-SCNM1, FAM117B, DNAJC12, BCR, GJB7, DIXDC1, LINC02898, RBMS2, SP3, OPCML, TMEM18,
PLEKHB1, CAMKK2, CNNM2, KDM8, CDHR3, GPR26, ANGPT2, PRDM12, ARHGEF35, MRC1, SF3B3, BPY2C, HMX2, BPY2B, PTHLH, SEC14L3, FLG, SLC4A3, GALNT8, RBM38, CATSPERT, PRPF38B, SEPTIN2, PRLR, SLC41A1,
ACTN1, EIF4E3, RAB6B, PROSER1, SH2D1B, BPY2, MAB21L1, CDH8, HOXC13, ZER1, VPS45, SLC11A2, KIR2DL4, MYH1, ACER2, LDHD, ELFN2, RELL1, STK17B, IQGAP1, VIM, RUNX2, SECTM1, ZCCHC3, SORCS1,
PTBP3, SLC39A8, SERPINB4, AVIL, ZNF827, CREG2, LYPD6, SCIN, KRTAP12-1, KRTAP12-2, PRH2, FRAT1, IFT56, HSPA1L, RCSD1, PTPMT1, OLR1, ATP1A2, TBKBP1, GIMAP2, ZDHHC20, RB1CC1, CSRNP1, VAV3, RYR2,
OSMR, RNF125, REEP1, KIR3DL2, TRIM67, MIP, STAM, DCLK2, RCC2, HTR4, ISX, CALML4, VPS35L, LPAR6, CCN1, MTAP, FOXN2, MTM1, ARSB, SERPINB3, MDM4, SMURF2, ZNF107, MAP9, TMEM143,
CTSC, KRTAP2-1, TNFSF14, SAMM50, ZNF280D, SLC36A3, DCANP1, RIMS1, VAMP3, COPS9, ZNF71, MET, ESR1, DRC3, UBL4B, HDAC9, PTPRO, TMEM50A, MAPRE1, OSBPL10, ATP6V1D, LYRM4, C2CD4C, CAGE1, PGM2L1,
ZNF346, SPP2, IL17A, KLF11, LRRC10B, MPRIP, SLC9A1, VSTM4, DAW1, GRIA4, ZFR2, GP2, CCDC127, OR51E2, RD3, HOXD1, WDR47, RALGAPB, PPP1CC, ZYG11B, ORC2, DLGAP4, FCMR, SLC45A3, RUFY3,
AGMAT, MMP7, ADCK5, FGF18, MSL3, MSRB3, AKAP10, NFX1, TTC39A, PRDM1, SIRAL2, STOML3, ZSWIM1, ASB14, EFNA1, MPV17, EML5, KCNAB1, PAK3, TRDMT1, DOCK8, CCDC32, OXTR, CTPS1, PDE7A,
SOX5, ATP6V1H, GSTM4, PKD1L2, KCTD14, PAX8, CECR2, RXFP3, RAPGEF6, NDUFC2-KCTD14, KIF2C, TMEM47, IST1, DSTYK, MTG2, SAMD13, TBC1D20, CPAMD8, LCE5A, ARHGAP1, C18orf63, MOB3B, LRRC32, ZNFX1, DVL3,
FSTL3, POP4, ZNF879, PLXNA4, PCP4L1, LRRC19, XTBD1, CCNYL1, CNDP1, ECPAS, USH1C, RFLNB, IGFBP4

Set: hsa-miR-122
microRNA 122. microRNAs (miRNAs) are short (20-24 nt) non-coding RNAs that are involved in post-transcriptional regulation of gene expression in multicellular organisms by affecting both the stability and translation of mRNAs. miRNAs are transcribed by RNA polymerase II as part of capped and polyadenylated primary transcripts (pri-miRNAs) that can be either protein-coding or non-coding. The primary transcript is cleaved by the Drosha ribonuclease III enzyme to produce an approximately 70-nt stem-loop precursor miRNA (pre-miRNA), which is further cleaved by the cytoplasmic Dicer ribonuclease to generate the mature miRNA and antisense miRNA star (miRNA*) products. The mature miRNA is incorporated into a RNA-induced silencing complex (RISC), which recognizes target mRNAs through imperfect base pairing with the miRNA and most commonly results in translational inhibition or destabilization of the target mRNA. The RefSeq represents the predicted microRNA stem-loop. [provided by RefSeq, Sep 2009] (NCBI Entrez Gene Database, 406906)
Link: http://www.targetscan.org/cgi-bin/targetscan/vert_70/targetscan.cgi?mirg=hsa-miR-122
